GO term: peptidyl-dipeptidase activity
Species: Drosophila melanogaster
Database: Gene Ontology annotations
Description: Catalysis of the release of C-terminal dipeptides from a polypeptide chain.
Identifier: GO:0008241
Parent terms: is a exopeptidase activity
Aspect: molecular function
Evidence codes: IDA direct assay; IEA electronic annotation; IKR key residues; ISS sequence or structural similarity

Genes annotated directly (3):
- Acer (Angiotensin-converting enzyme-related): enables, IDA PMID:10913309; IDA PMID:12431741; IDA PMID:16403023; IDA PMID:9839949; 2 more
- Ance (Angiotensin converting enzyme): enables, IDA PMID:10913309; IDA PMID:12431739; IDA PMID:12431741; IDA PMID:16403023; 7 more
- Ance-3 (Ance-3): enables, IEA

Shown not to apply (4):
- Ance-4 (Ance-4): enables, IKR PMID:10913309
- Ance-5 (Ance-5): enables, IKR PMID:10913309
- Ance-2 (Ance-2): enables, IKR PMID:10913309
- Ance-3 : enables, IKR PMID:10913309
